purine ribonucleotide biosynthetic process (GO:0009152)
Danio rerio, FishEnrichr library GO Biological Process 2018

Set type: genes annotated to a Gene Ontology biological process

Genes (30):
gucy2ca npr2 si:dkey-206f10 si:ch211-132f19 si:ch73-139e5 impdh2 nme2b dcakd dlst adcy6b papss1 adcy1a gc2 acot7 impdh1b impdh1a gucy2g adcy3a npr1a adcy6a gucy2d si:dkey-37g12 gmps gucy2f papss2a
adcy8 coasy papss2b adcy5 adcy1b
